Yin Deficiency
Homo sapiens, Rat Genome Database disease ontology annotations

In the YIN-YANG system of philosophy and medicine, an insufficiency of body fluid (called yinxu), manifesting often as irritability, thirst, constipation, etc. (The Pinyin Chinese-English Dictionary, 1979).

Identifier: DOID:9004968
Synonyms: Yin Deficiencies; Yin Hsu; Yin Xu; Yinxu
Parent terms: is a Pathologic Processes
Evidence codes: ISO sequence orthology

Genes annotated directly (6):
- APOC3 (apolipoprotein C3): ISO PMID:27843478
- AZGP1 (alpha-2-glycoprotein 1, zinc-binding): treatment, ISO PMID:29729385
- MBL2 (mannose binding lectin 2): treatment, ISO PMID:29729385
- PLG (plasminogen): ISO PMID:29729385
- PON1 (paraoxonase 1): ISO PMID:27843478
- SELL (selectin L): ISO PMID:29729385
